Organism: Xenopus tropicalis
Source: Gene Ontology annotations
Aspect: biological process
Evidence codes: IBA biological aspect of ancestor

Genes annotated directly (3):
- gga1 (golgi-associated, gamma adaptin ear containing, ARF binding protein 1): involved in, IBA
- ric3 (RIC3 acetylcholine receptor chaperone): involved in, IBA
- gga3 (golgi-associated, gamma adaptin ear containing, ARF binding protein 3): involved in, IBA

GO term: protein localization to cell surface
A process in which a protein is transported to, or maintained in, a location within the external part of the cell wall and/or plasma membrane.
Identifier: GO:0034394
Synonyms: protein localisation at cell surface; protein localization at cell surface
Parent terms: is a intracellular protein localization
